GO term: phosphatidylserine biosynthetic process
Species: Schizosaccharomyces pombe
Database: Gene Ontology annotations
Description: The chemical reactions and pathways resulting in the formation of phosphatidylserines, any of a class of glycerophospholipids in which the phosphatidyl group is esterified to the hydroxyl group of L-serine.
Identifier: GO:0006659
Synonyms: phosphatidylserine anabolism; phosphatidylserine biosynthesis; phosphatidylserine formation; phosphatidylserine synthesis
Parent terms: is a phosphatidylserine metabolic process; is a modified amino acid biosynthetic process; is a glycerophospholipid biosynthetic process
Aspect: biological process
Evidence codes: IEA electronic annotation; IMP mutant phenotype

Genes annotated directly (1):
- pps1 (CDP-diacylglycerol-serine O-phosphatidyltransferase Pps1): involved in, IMP PMID:17905925; IEA
